sulfur compound metabolic process (GO:0006790)
Homo sapiens, miEAA, GO Annotations indirect mature

microRNAs (180):
hsa-let-7a-5p, hsa-let-7b-5p, hsa-let-7c-5p, hsa-let-7d-5p, hsa-let-7e-5p, hsa-let-7f-5p, hsa-let-7g-5p, hsa-let-7i-5p, hsa-miR-122-5p, hsa-miR-1227-3p, hsa-miR-124-3p, hsa-miR-1245a, hsa-miR-1273h-5p, hsa-miR-1275, hsa-miR-1292-5p, hsa-miR-1323, hsa-miR-149-3p, hsa-miR-1587, hsa-miR-17-5p, hsa-miR-181a-2-3p, hsa-miR-1827, hsa-miR-185-5p, hsa-miR-190a-3p, hsa-miR-1910-3p, hsa-miR-196a-5p,
hsa-miR-196b-5p, hsa-miR-204-3p, hsa-miR-218-5p, hsa-miR-2277-3p, hsa-miR-2467-3p, hsa-miR-25-3p, hsa-miR-26b-5p, hsa-miR-30b-3p, hsa-miR-3120-3p, hsa-miR-3145-5p, hsa-miR-3192-5p, hsa-miR-32-5p, hsa-miR-335-5p, hsa-miR-345-5p, hsa-miR-3612, hsa-miR-3614-3p, hsa-miR-3620-5p, hsa-miR-363-3p, hsa-miR-3663-5p, hsa-miR-367-3p, hsa-miR-3689a-3p, hsa-miR-3689b-3p, hsa-miR-3689c, hsa-miR-371a-5p, hsa-miR-371b-5p,
hsa-miR-372-5p, hsa-miR-373-5p, hsa-miR-377-5p, hsa-miR-378a-5p, hsa-miR-3973, hsa-miR-4252, hsa-miR-4254, hsa-miR-4257, hsa-miR-4297, hsa-miR-4306, hsa-miR-4307, hsa-miR-4325, hsa-miR-4426, hsa-miR-4432, hsa-miR-4433a-3p, hsa-miR-4437, hsa-miR-4438, hsa-miR-4458, hsa-miR-4471, hsa-miR-4477a, hsa-miR-4486, hsa-miR-4500, hsa-miR-450b-3p, hsa-miR-451b, hsa-miR-4522,
hsa-miR-4525, hsa-miR-4537, hsa-miR-455-3p, hsa-miR-4644, hsa-miR-4646-5p, hsa-miR-4647, hsa-miR-4649-5p, hsa-miR-4662a-3p, hsa-miR-4662b, hsa-miR-4665-5p, hsa-miR-4674, hsa-miR-4676-5p, hsa-miR-4696, hsa-miR-4698, hsa-miR-4723-5p, hsa-miR-4728-5p, hsa-miR-4731-5p, hsa-miR-4768-3p, hsa-miR-4789-5p, hsa-miR-4793-3p, hsa-miR-490-3p, hsa-miR-5010-5p, hsa-miR-5011-5p, hsa-miR-505-5p, hsa-miR-506-5p,
hsa-miR-508-5p, hsa-miR-5089-5p, hsa-miR-515-5p, hsa-miR-5186, hsa-miR-5192, hsa-miR-519d-5p, hsa-miR-519e-5p, hsa-miR-548aa, hsa-miR-548ac, hsa-miR-548ap-3p, hsa-miR-548bb-3p, hsa-miR-548d-3p, hsa-miR-548h-3p, hsa-miR-548l, hsa-miR-548o-3p, hsa-miR-548t-3p, hsa-miR-548z, hsa-miR-550b-2-5p, hsa-miR-5581-5p, hsa-miR-5589-5p, hsa-miR-5695, hsa-miR-5698, hsa-miR-574-5p, hsa-miR-575, hsa-miR-595,
hsa-miR-6083, hsa-miR-6086, hsa-miR-6131, hsa-miR-616-5p, hsa-miR-619-3p, hsa-miR-619-5p, hsa-miR-625-5p, hsa-miR-635, hsa-miR-637, hsa-miR-640, hsa-miR-6499-3p, hsa-miR-650, hsa-miR-6504-3p, hsa-miR-6509-3p, hsa-miR-6511a-5p, hsa-miR-6512-3p, hsa-miR-6513-3p, hsa-miR-6513-5p, hsa-miR-6516-5p, hsa-miR-652-3p, hsa-miR-661, hsa-miR-6720-5p, hsa-miR-6728-5p, hsa-miR-6729-5p, hsa-miR-6747-3p,
hsa-miR-6774-5p, hsa-miR-6779-5p, hsa-miR-6780a-5p, hsa-miR-6785-5p, hsa-miR-6789-3p, hsa-miR-6790-3p, hsa-miR-6799-5p, hsa-miR-6818-5p, hsa-miR-6821-3p, hsa-miR-6843-3p, hsa-miR-6848-3p, hsa-miR-6849-3p, hsa-miR-6852-5p, hsa-miR-6867-5p, hsa-miR-6870-5p, hsa-miR-6883-5p, hsa-miR-7106-5p, hsa-miR-7111-5p, hsa-miR-7151-3p, hsa-miR-766-3p, hsa-miR-769-3p, hsa-miR-7703, hsa-miR-7851-3p, hsa-miR-8059, hsa-miR-8070,
hsa-miR-8079, hsa-miR-888-5p, hsa-miR-92a-3p, hsa-miR-92b-3p, hsa-miR-98-5p
